Gene list: Junin mammarenavirus Z protein
Species: Homo sapiens
Database: Enrichr library Virus-Host PPI P-HIPSTer 2020
Set type: human proteins that interact, or are predicted to interact, with a virus or viral protein
Resource: http://phipster.org/

Genes (20):
- ARHGEF4 (Rho guanine nucleotide exchange factor 4)
- ATM (ATM serine/threonine kinase)
- B2M (beta-2-microglobulin)
- BRCA1 (BRCA1 DNA repair associated)
- GRB2 (growth factor receptor bound protein 2)
- GSTP1 (glutathione S-transferase pi 1)
- NMT1 (N-myristoyltransferase 1)
- RB1 (RB transcriptional corepressor 1)
- RBL1 (RB transcriptional corepressor like 1)
- RBL2 (RB transcriptional corepressor like 2)
- RNF2 (ring finger protein 2)
- SMAD3 (SMAD family member 3)
- SMAD7 (SMAD family member 7)
- SRC (SRC proto-oncogene, non-receptor tyrosine kinase)
- STAT1 (signal transducer and activator of transcription 1)
- STAT3 (signal transducer and activator of transcription 3)
- TK1 (thymidine kinase 1)
- TRIM28 (tripartite motif containing 28)
- TSG101 (tumor susceptibility 101)
- VARS1 (valyl-tRNA synthetase 1)
